Organism: Homo sapiens
Source: Enrichr library PFOCR Pathways 2023
Set type: genes read from a pathway figure of a published paper
Resource: https://pfocr.wikipathways.org/

Genes (14):
- CD99 (CD99 molecule (Xg blood group))
- CXCR4 (C-X-C motif chemokine receptor 4)
- ITGA4 (integrin subunit alpha 4)
- ITGAL (integrin subunit alpha L)
- ITGAM (integrin subunit alpha M)
- ITGB2 (integrin subunit beta 2)
- JAM2 (junctional adhesion molecule 2)
- JAM3 (junctional adhesion molecule 3)
- JAML (junction adhesion molecule like)
- RAC1 (Rac family small GTPase 1)
- RAC2 (Rac family small GTPase 2)
- TEC (tec protein tyrosine kinase)
- THY1 (Thy-1 cell surface antigen)
- VASP (vasodilator stimulated phosphoprotein)

Gene set: PMC6900372 F4
Study: PMC6900372
